# Early-onset leucoencephalopaty-spasticity-stroke-neurodevelopmental disorder

Organism: Homo sapiens
Source: Orphanet rare diseases and associated genes

Associated genes (1):
- NOTCH3 (notch receptor 3): disease-causing germline mutation(s), PMID:39191170

Identifier: ORPHA:729649
Parent terms: is a Multiple congenital anomalies/dysmorphic syndrome-intellectual disability; is a Leukodystrophy; is a Genetic cerebral small vessel disease; is a Genetic multiple congenital anomalies/dysmorphic syndrome-intellectual disability
